Organism: Mus musculus
Source: MSigDB 2026.2.Mm, Mammalian Phenotype Ontology

Members (42):
Apoe, Pamr1, Cav1, Marchf8, Enpp1, Ccr4, Mpl, Rmrp, Tpsg1, Atp2b1, Apbb1ip, Ddi2, Serpinb9, Ces1c, Aqp5, Prdm8, Anxa1, Gtf2ird1, Ttll13, Tgfa, Fras1, Ism1, Npas3, Fam221a, Asb4,
Sftpc, Sox14, Fam167a, Zim1, Fam219a, Wiz, Lamp3, Trex1, Lpar2, Ltn1, Cdk7, Stk10, Ada, Slco4c1, Dcaf15, Sall3, Barx1

Set: MP_INCREASED_AIRWAY_RESISTANCE
greater opposition to flow of air caused by the forces of friction, measured as the ratio of driving pressure to the rate of air flow
Exact source: MP:0010935
